Disease: Laryngeal Cleft
Species: Rattus norvegicus
Database: Rat Genome Database disease ontology annotations
Identifier: DOID:9009047
Synonyms: Anterior submucous laryngeal cleft; Congenital laryngeal clefts; Posterior laryngeal cleft (PLC)
Parent terms: is a Congenital Abnormalities
Evidence codes: ISO sequence orthology

Genes annotated directly (6):
- Arid1b (AT-rich interaction domain 1B): ISO from ClinVar PMID:25674384
- Hars1 (histidyl-tRNA synthetase 1): ISO from ClinVar PMID:17576681
- Mks1 (MKS transition zone complex subunit 1): ISO from ClinVar PMID:16415886
- Polr3a (RNA polymerase III subunit A): ISO from ClinVar PMID:25741868
- Smarce1 (SWI/SNF related BAF chromatin remodeling complex subunit E1): ISO from ClinVar PMID:25741868
- Tyr (tyrosinase): ISO from ClinVar PMID:1429711

Genes annotated directly: ISO from ClinVar (4):
Camk2b, Cux1, Frmpd4, Ift140
